Charcot-Marie-tooth disease, axonal, type 2DD
Homo sapiens, GenCC gene-disease validity submissions

Identifier: MONDO:0054833

Genes (1):
- ATP1A1 (ATPase Na+/K+ transporting subunit alpha 1): moderate (autosomal dominant, Ambry Genetics); strong (autosomal dominant, Ambry Genetics); definitive (autosomal dominant, ClinGen) PMID:29499166 PMID:31373411; strong (autosomal dominant, Labcorp Genetics (formerly Invitae)) PMID:29499166 PMID:31373411; 2 more
